ZFYVE26 (Homo sapiens): relations recorded in MSigDB transcription factor motif sets

ZFYVE26 has its expression controlled by AR; ARNT; FOXO4; JUN; KAT2B; MAX; MYC; REPIN1; SREBF1; TCF3.